Organism: Saccharomyces cerevisiae S288C
Source: Gene Ontology annotations
Aspect: cellular component
Evidence codes: IPI physical interaction

Genes annotated directly (2):
- UBA3 (NEDD8-activating protein UBA3): part of, IPI PMID:9545234
- ULA1 (Ula1p): part of, IPI PMID:9545234

GO term: ubiquitin activating enzyme complex
A protein complex responsible for the catalysis of the reaction: E1 + ubiquitin + ATP--> E1-ubiquitin + AMP + PPi, where the E1-ubiquitin linkage is a thioester bond between the C-terminal glycine of Ub and a sulfhydryl side group of an E1 cysteine residue. This is the first step in a cascade of reactions in which ubiquitin is ultimately added to a protein substrate.
Identifier: GO:0120123
Synonyms: E1 complex
Parent terms: is a intracellular protein-containing complex; is a catalytic complex
